# terguride

Organism: Homo sapiens
Source: DrugCentral

Targets (19):
- ADRA1A (adrenoceptor alpha 1A): antagonist; pKi 8.5; gpcr
- ADRA1B (adrenoceptor alpha 1B): pKi 7.46; gpcr
- ADRA1D (adrenoceptor alpha 1D): pKi 8.41; gpcr
- ADRA2A (adrenoceptor alpha 2A): antagonist; pKi 9.5; gpcr
- ADRA2B (adrenoceptor alpha 2B): antagonist; pKi 9.4; gpcr
- ADRA2C (adrenoceptor alpha 2C): antagonist; pKi 9.1; gpcr
- ADRB1 (adrenoceptor beta 1): pKi 6.18; gpcr
- ADRB2 (adrenoceptor beta 2): pKi 7.7; gpcr
- DRD1 (dopamine receptor D1): pKi 7.55; gpcr
- DRD2 (dopamine receptor D2): agonist; pKi 9.1; gpcr
- DRD3 (dopamine receptor D3): agonist; pKi 9; gpcr
- DRD4 (dopamine receptor D4): antagonist; pKi 8.1; gpcr
- DRD5 (dopamine receptor D5): pKi 7.63; gpcr
- HTR1A (5-hydroxytryptamine receptor 1A): agonist; pKi 8.5; gpcr
- HTR1B (5-hydroxytryptamine receptor 1B): agonist; pKi 6.6; gpcr
- HTR1D (5-hydroxytryptamine receptor 1D): agonist; pKi 7.8; gpcr
- HTR2A (5-hydroxytryptamine receptor 2A): agonist; mechanism of action; pKi 8.3; gpcr
- HTR2B (5-hydroxytryptamine receptor 2B): antagonist; mechanism of action; pKi 8.2; gpcr
- HTR2C (5-hydroxytryptamine receptor 2C): antagonist; pKi 7.3; gpcr
